# MXI1 (MAX interactor 1, dimerization protein)

Organism: Homo sapiens
Source: ChEA3 tissue library, lymphatic
Content: genes co-expressed with the factor in samples of this tissue

Co-expressed genes (300):
PPTC7, FGF9, PRDM4, AC010733.5, IGLV5-37, CCNI, RPLP2, ARID5B, RAB21, ATP5MFP6, OR7E26P, CDKN1B, CCSER2, AP000580.1, KDM3A, RPL30, GNA13, HLA-U, NFE2L2, TP53BP2, CDR2, CTD-2017C7.3, CD55, AC020550.7, RNF38,
CYP2F2P, EZR, IGHV2-26, TRAV12-1, TRAJ25, TPT1P10, NR4A2, ZHX2, CCR7, ETV3, MT1XP1, ELF1, HABP4, RPS25, P2RY10, DNAJC19P5, AC024060.1, SLC2A3, EDAR, IGKV1-6, RP4-612B18.3, SNX9, KLF3, BACH2, IGLJ3,
IGLV2-5, HMGN1P2, GATAD2B, SESN3, TRAV29DV5, UBE2V1P1, IGLV9-49, HIVEP2, TAB2, HIVEP1, PNRC1, CXCL3, NECTIN4-AS1, IGKJ4, TRBV24-1, B4GALT1, SLAIN2, BAZ1A, ZNF165, PATL1, SETD2, OXSR1, RP1-267D11.1, AIG1P1, AP000936.1,
GOLGA5P1, IGLV2-28, RP11-213G2.3, SMAD3, SERPINB2, CNST, TRAV23DV6, SERPINB9, KDM6B, WAC, CD28, CTD-2339M3.1, GPBP1, CCNT1, PRDM2, IGLV2-18, ZSWIM6, TNFAIP6, IGKJ3, RNGTTP1, PCGF5, EIF5AP3, CXCR4, GPR183, SOD1P1,
SAP18P3, PRPS1P2, TRAJ50, TRAV39, MTRNR2L10, IDS, IGKV1OR2-108, ATXN7, SELL, RPL39P28, UBL3, DDX18, IGKV2-24, CMA1, MAGOH2P, CTD-2370N5.3, ST6GALNAC4P1, CDC42SE2, MTRNR2L6, USP36, TRAV14DV4, ZBTB4, DNAJC21, AC005086.2, ZCCHC14,
LY9, RPL5, AC004824.1, AC004824.2, CHRAC1, ABLIM1, RP11-14I17.1, TRAV36DV7, ZEB1, PITPNC1, TRAV12-3, FOXP1, AC074338.4, VN1R83P, SUMO2P16, REL, TCP11L2, RP11-537I16.2, BRAF, TENT4B, RPS12P27, NFATC2, TRBV7-1, PPP3CC, AP000593.6,
ZNF331, RP11-731J8.1, C12orf42, CTD-2007N20.1, TRAV8-1, KAT6A, GTF3AP2, MLLT10, POGZ, RP11-793H4.1, IGKV5-2, PRXL2C, NCOA1, AC131263.1, SIPA1L1, IGKV1OR22-5, MTRNR2L11, IGKJ5, RPS2P41, ETV6, RFX7, THAP2, IGKV1-8, PABPC1, PKMP3,
CXCL5, MTRNR2L2, KMT2A, PHF12, WHAMM, SIN3A, APOOP3, AC017078.1, RP11-688D15.2, IL1B, USP24, KB-288A10.19, UBA52, FBXO34, ZXDB, RPL36AP33, RYBP, IGKV1OR2-11, IGKV1OR2-9, PELI1, CCDC174, HPCAL4, TRAJ27, PLEKHA1, MTRNR2L8,
NDUFB1P2, DSC1, PRRC2C, ZBTB21, KCNA3, AFTPH, TAPT1, TICAM1, PHACTR2P1, RPS15A, SEC24B, RP1-302D9.5, GID4, PIGCP1, RP11-1113L8.6, TXLNG, CNOT6L, NELL2, TRABD2A, RPL31, BRPF3, NSD3, ATXN7L1, MTRR, RP11-247I13.6,
TRAV38-2DV8, TPT1, CMTM8, HMGB1P7, ZDHHC2, EPCIP, HK2, AC005077.8, CD44, OTUD4, KMT2E, CEP120, PHF1, TRAV26-1, PIAS1, ACVR1C, DCAKD, PPP1R15B, RSL1D1, JMY, RP11-62J1.3, RLF, CTD-2010I16.1, QRSL1P3, ANKRD37,
AC011999.1, FAM177A1P1, RP11-397P13.6, TSHZ2, SP1, KRTAP9-3, ZCCHC2, FAAH2, G3BP2, DUSP16, KLF7, WAPL, ARL14EPL, NFKBIZ, G0S2, KLF3P2, AC092066.6, SGTB, ZBTB10, RP11-697E2.10, TRAV8-6, FEM1C, STC1, HSP90AB1, MPP7,
RP11-434C1.5, MTCO2P6, IGKV3D-7, HSPE1P28, CSRNP2, CA11, EBF1, RRAGC, RP11-712B9.6, NR3C1, EIF2AK3, ZNF639, NR3C2, CXorf65, CACYBPP1, ANKRD60, AMIGO1, HGSNAT, SLC12A6, IGKV1OR2-3, POLR1D, TRAJ32, IGHV3-36, IKZF5, RAC1P7
